# 20459861-TableS3c

Organism: Homo sapiens
Source: Harmonizome dataset GeneSigDB Published Gene Signatures
Set type: PubMedID
Association: gene-PubMedID associations by PubMedID of publication reporting gene signature
Measurement: association by data aggregation

Genes (14):
- ITGA9 (integrin subunit alpha 9)
- TNFAIP6 (TNF alpha induced protein 6)
- EFCAB13 (EF-hand calcium binding domain 13)
- ITGB5 (integrin subunit beta 5)
- ITGB8 (integrin subunit beta 8)
- ITGA3 (integrin subunit alpha 3)
- ITGB4 (integrin subunit beta 4)
- ITGA7 (integrin subunit alpha 7)
- ITGBL1 (integrin subunit beta like 1)
- ITGA2 (integrin subunit alpha 2)
- ITGB1 (integrin subunit beta 1)
- DAG1 (dystroglycan 1)
- ITGA10 (integrin subunit alpha 10)
- ITGAM (integrin subunit alpha M)

Study: PMID:20459861
Link: http://genesigdb.org/genesigdb/signaturedetail.jsp?signatureId=20459861-TableS3c
